Organism: Homo sapiens
Source: Enrichr library GO Biological Process 2026
Set type: genes annotated to a Gene Ontology biological process
Resource: http://www.geneontology.org/

Genes (187):
ACVR1C, ACVRL1, ADAM15, ADAMTS9, ADARB1, ADGRB1, ADGRG1, ADIPOQ, ADIPOR1, ADORA3, ADTRP, AFDN, ALOX15B, APOE, APOH, ARHGAP4, ARHGDIB, ARID2, ARID4A, ARID4B, ARPIN, ATP1B2, BMP10, BMPR1A, BRMS1,
BRMS1L, BST2, CALR, CD74, CDH1, CDH11, CHRD, CITED2, CLASP1, CLASP2, CLDN19, CLDN3, CLDN5, CLIC4, COL3A1, CORO1C, CX3CL1, CYP1B1, DAB2IP, DACH1, DAG1, DCN, DLC1, DLG5, DLL4,
DNAI3, DNAJA4, DPEP1, DPYSL3, DRD2, DSG3, DUSP10, DUSP22, DUSP3, EMILIN2, ENG, EPHA1, EPHA4, EPPK1, EVL, FGF2, FIGNL2, FOXO3, FUZ, GDF2, GJA1, GSK3B, GTPBP4, HAS1, HDAC1,
HDAC2, HMOX1, HOXA7, HYAL2, IFITM1, IGFBP3, IGFBP5, IL4, ING1, ING2, ITGB1BP1, JAG1, KANK1, KRIT1, KRT16, LDLRAD4, LIMA1, LIMCH1, LRP1, MACIR, MAGI2, MAPK15, MARVELD3, MCC, MCTP1,
MIA3, MIF, MITF, MMRN2, NAV3, NDRG4, NEDD9, NEXMIF, NF1, NF2, NGFR, NKX2-1, NODAL, NOG, NR2F2, OGT, PFN2, PHLDB2, PIP5KL1, PLXNB3, PODN, PTEN, PTPN23, PTPRG, PTPRJ,
PTPRK, PTPRM, PTPRR, PTPRT, PTPRU, RAC1, RAP2A, RAP2B, RAP2C, RBBP4, RBBP7, RECK, RHOB, RNF20, RNF41, ROBO1, SAP130, SAP30, SAP30L, SCAI, SERPINB1, SERPINE1, SFRP1, SFRP2, SHH,
SIN3A, SIN3B, SINHCAF, SLIT2, SLURP1, SMAD7, SP100, SRGAP1, SRGAP2, SRGAP2B, SRGAP2C, SRGAP3, STC1, STK24, STK26, SUDS3, SULF1, SVBP, SYNJ2BP, TACSTD2, TBX5, TCAF1, TET1, TGFBR1, TGFBR3,
THBS1, THY1, TIMP1, TMEFF2, TMEM196, TMIGD3, TNN, TP53INP1, TPM1, TRIB1, VCL, ZMYND8

Gene list: Negative Regulation of Cell Migration (GO:0030336)
